Organism: Homo sapiens
Source: Enrichr library TISSUES Curated 2025
Set type: genes or proteins expressed in a tissue or cell type
Resource: https://tissues.jensenlab.org/Search

Genes (1548):
A1BG, A2M, AATF, ABCA10, ABCC5, ABLIM1, ABRAXAS2, ACAD10, ACADSB, ACAN, ACAP1, ACAP2, ACE, ACKR1, ACO2, ACSL6, ACTA1, ACTA2, ACTN2, ACTN3, ACTR2, ADAM17, ADAM9, ADAMDEC1, ADAMTS13,
ADAMTSL4, ADCY7, ADD2, ADGRF5, ADGRG6, ADGRL4, ADHFE1, ADSL, ADTRP, AEBP1, AFM, AGAP2, AGXT, AHCYL1, AHI1, AHSG, AK1, AKAP13, AKR1C1, AKR1C3, ALCAM, ALDH1L2, ALPK2, AMBP, AMOTL1,
AMZ2, ANGPT1, ANGPTL3, ANGPTL6, ANK1, ANKRD1, ANKRD2, ANKRD23, ANKRD9, ANKS1A, ANO5, ANPEP, ANXA2R, ANXA3, AOC3, AP2M1, AP4B1, APCS, APEX1, APEX2, APIP, APLP1, APMAP, APOA1, APOA2,
APOB, APOBEC2, APOC2, APOC3, APOC4, APOD, APOE, APOF, APOH, APOL1, APOM, APP, APPBP2, AQP7, ARF4, ARHGAP11A, ARHGAP15, ARHGAP19, ARHGAP25, ARHGAP29, ARHGAP4, ARHGAP45, ARHGEF6, ARHGEF7, ARL11,
ARL17B, ARL5B, ARL6IP1, ARL6IP5, ARMCX3, ART3, ARV1, ASAH1, ASAP1, ASB10, ASB12, ASB5, ASB7, ASGR2, ASMTL, ASPN, ASXL2, ATAD1, ATAD5, ATP13A1, ATP1B4, ATP2A1, ATP2B1, ATP2B4, ATP5MK,
ATP6V1C1, ATP6V1G1, ATP8A1, ATRAID, ATRN, AVL9, AZGP1, B2M, B3GNT2, BACE2, BAD, BAZ2B, BBIP1, BBX, BCAM, BCAN, BCHE, BCKDHA, BCL6, BCL7B, BCL7C, BCLAF1, BGN, BHLHE40, BIN1,
BLTP2, BLVRA, BMP5, BMP6, BMS1, BMX, BNIP3L, BOP1, BORA, BPIFA1, BPIFB1, BPNT1, BRD2, BRD3, BROX, BTBD8, BZW1, BZW2, C1D, C1QA, C1R, C1RL, C1S, C3, C4A,
C4B, C4BPA, C4BPB, C5, C8A, C8B, CA3, CACNA1S, CACNA2D1, CACNB1, CACNG1, CACYBP, CALCR, CALML6, CAMK2B, CASQ1, CASQ2, CAV3, CBX3, CCDC14, CCDC28B, CCDC32, CCDC85B, CCL14, CCL28,
CCL8, CCN2, CCN5, CCN6, CCND2, CCNH, CCNL1, CCNL2, CCT5, CCT8, CD109, CD163, CD164, CD247, CD302, CD34, CD36, CD44, CD63, CD99L2, CDADC1, CDC123, CDC23, CDC42EP5, CDH13,
CDH15, CDH5, CDH6, CDHR5, CDKN2D, CEACAM1, CECR2, CELF1, CENPN, CEP295, CEP57, CEPT1, CETP, CFB, CFH, CFHR1, CFI, CFL2, CFP, CGRRF1, CHAMP1, CHEK1, CHGA, CHI3L1, CHI3L2,
CHL1, CHMP1A, CHMP2A, CHMP5, CHRNA10, CHST7, CIART, CILP, CISD1, CKAP5, CLCN4, CLCN6, CLDN10, CLEC12A, CLEC3A, CLEC3B, CLINT1, CLPP, CLPX, CLTC, CLTCL1, CLTRN, CLU, CMBL, CMSS1,
CMTR1, CMYA5, CNDP1, CNST, CNTN1, CNTN2, CNTN3, CNTN4, COA7, COL11A2, COL1A1, COL22A1, COL24A1, COL27A1, COL2A1, COL5A2, COL6A3, COL9A2, COL9A3, COLEC11, COLQ, COMP, COPS2, COQ10A, COQ3,
COQ8A, COX18, COX4I1, COX6B1, COX7A1, COX7C, CP, CPA4, CPB2, CPNE2, CPNE9, CPQ, CPSF7, CPT1B, CR1L, CREBL2, CREBZF, CRHR2, CRNN, CRTAC1, CRYAB, CSF1R, CSPG4, CSPP1, CSRP3,
CST3, CSTA, CTC1, CTDSPL2, CTR9, CTSD, CTSK, CTSL, CUEDC2, CUL4B, CUL7, CUL9, CUTC, CWC27, CX3CL1, CXCL10, CXCL11, CXCL13, CYRIB, CYSTM1, DAG1, DAZAP2, DBH, DBN1, DBNDD2,
DCAF5, DCLRE1A, DCLRE1C, DCPS, DCUN1D5, DDOST, DEDD, DEFA4, DEFB1, DELE1, DENND4A, DEPDC7, DES, DFFA, DGCR2, DGKD, DGKZ, DHCR24, DHRS4, DHRS7, DHX34, DHX38, DIP2A, DIRAS3, DKK3,
DLC1, DLGAP5, DLX5, DMAC2, DMAP1, DNA2, DNAAF2, DNAJB11, DNMBP, DNTTIP1, DOCK10, DOCK2, DOCK5, DOK4, DOK5, DPEP2, DPH6, DPP4, DSC3, DSG2, DTNB, DUSP13A, DUSP16, DVL3, DYNLT1,
DYRK3, DYSF, E2F3, EAF1, EAPP, ECH1, ECI2, ECM1, EDEM1, EEF1G, EFR3A, EFTUD2, EIF1AD, EIF2AK1, EIF3B, EIF3E, EIF3J, EIF3K, EIF4A1, EIF4A2, EIF4A3, EIF4H, EIF6, EMC1, EMC2,
EN2, ENO3, ENPEP, ENTPD5, EPOR, EPRS1, EPYC, ERAP2, ERCC5, ESCO1, ESPL1, ESRP1, ESRRG, ETFB, ETFRF1, ETV3, EVA1B, EVI2B, EXOC1, EXOC4, EXOSC7, EYA4, F12, F13A1, F13B,
F5, F8, FABP3, FAM120A, FAM3C, FAM50A, FAM53B, FARP1, FAT2, FBF1, FBXO32, FCAR, FCGBP, FCHO2, FCHSD2, FCN2, FCN3, FCRL3, FDPS, FEM1C, FETUB, FGA, FGB, FGFR1, FGFRL1,
FGG, FGL2, FHL2, FILIP1, FILIP1L, FKBP3, FLII, FLNB, FLNC, FLT3, FLT4, FMNL1, FMO4, FN1, FNIP1, FOXO4, FPR1, FPR2, FREM2, FRG1, FSTL1, FUNDC2, FXYD2, FXYD5, FYCO1,
GAA, GALNT12, GAMT, GANAB, GAS2, GATA1, GCN1, GCSAML, GCSH, GDF10, GDF5, GDNF, GEMIN2, GFI1, GGA3, GGCT, GINM1, GINS1, GIT2, GKN1, GLMN, GLRX3, GLYATL2, GNAS, GNPDA1,
GOLM1, GPD1L, GPLD1, GPN3, GRB10, GREM1, GRN, GSC, GSTA4, GSTM4, GSTO2, GSTZ1, GSX1, GTF3C2, GTF3C3, GUSB, GXYLT1, GYG1, GYPE, H2AZ1, H6PD, HABP2, HACD1, HADH, HADHB,
HAPLN1, HAUS1, HAUS7, HAX1, HBA1, HBA2, HBB, HBG2, HCK, HDAC10, HEG1, HELZ, HEMGN, HERC3, HERPUD1, HEXIM2, HGFAC, HHEX, HIGD1A, HJV, HLA-DMB, HLCS, HMGCL, HMGN1, HMGN5,
HMGXB3, HNRNPA1, HNRNPC, HNRNPF, HOOK2, HOXA9, HPX, HRC, HRH4, HSD17B11, HSD17B2, HSPA5, HSPB1, HSPB6, HSPG2, HSPH1, HTN1, HTN3, HTRA1, HYAL3, HYOU1, ICAM1, ICAM2, ICAM3, ICE2,
ICOSLG, IDI1, IDI2, IDNK, IFI16, IFI44L, IFRD2, IFT25, IFT46, IGF2, IGFALS, IGFBP2, IGFBP3, IGFBP5, IGFBP6, IGFBP7, IGFN1, IHH, IKBKE, IKZF1, IL11, IL15, IL1RN, IL23R, IL33R,
IL6ST, ILRUN, ING3, INMT, INO80C, IP6K1, IPO5, IQCB1, IQGAP1, IRS1, IST1, ITGA1, ITGA10, ITGA11, ITGA2B, ITGA7, ITGB1, ITGB1BP2, ITGB2, ITGB3, ITGB3BP, ITGB4, ITGB6, ITIH1, ITIH2,
ITIH3, ITIH4, ITSN1, ITSN2, JADE2, JADE3, JAG1, JAG2, JAM2, JAML, JCHAIN, JKAMP, JOSD1, JSRP1, KALRN, KANK1, KARS1, KAT6A, KAT6B, KCNA3, KCNA4, KCNIP2, KCNJ12, KCTD2, KCTD20,
KDM3B, KDM5D, KEAP1, KERA, KHSRP, KIAA0040, KIAA0232, KIF14, KIT, KLHDC10, KLHL3, KLHL38, KLHL41, KLKB1, KLRG1, KMT2B, KNG1, KNTC1, KPNA2, KRR1, KTN1, L1CAM, LAMA2, LAMB1, LAMC1,
LAMP1, LAMP2, LANCL1, LAPTM4A, LAPTM5, LARP4, LARS2, LAS1L, LCAT, LCMT1, LCN2, LCOR, LDB3, LDHA, LDLR, LEPROT, LGALS3BP, LILRB5, LIMS1, LIPF, LIPG, LIPT1, LLPH, LMBRD1, LMOD2,
LMOD3, LOC102723996, LPAR4, LPGAT1, LPIN1, LPIN2, LRG1, LRP5, LRRC14, LRRC39, LRRFIP2, LSM5, LSMEM1, LTC4S, LTF, LTN1, LUM, LURAP1L, LYPLA1, LYPLAL1, LYVE1, MACROH2A1, MAD2L1, MAD2L1BP, MAFB,
MAGEA3, MAGED1, MAGED2, MAMSTR, MAN2A1, MANBAL, MAP2K6, MAP2K7, MAP3K4, MAP3K8, MAP4K3, MAP7D1, MAPK12, MAPK6, MAPKBP1, MARCO, MASP1, MATN3, MB, MBIP, MBL2, MBTPS1, MCCC1, MCM7, MDGA1,
MDK, MECP2, MED12, MED24, MED30, MEF2A, MEF2B, MEF2C, MEGF8, MELK, MEMO1, MEPE, MERTK, MESD, METAP1, MEX3C, MFAP4, MFAP5, MFN2, MIA3, MICA, MID1IP1, MIER1, MIF4GD, MINDY4,
MINPP1, MIPOL1, MLC1, MLEC, MLF1, MLLT11, MMADHC, MMRN1, MMRN2, MORC3, MORF4L2, MPC1, MPHOSPH6, MPO, MPST, MRPL1, MRPL19, MRPL20, MRPL24, MRPL30, MRPL35, MRPL37, MRPL46, MRPL49, MRPS27,
MRPS30, MRPS7, MRRF, MS4A3, MS4A6A, MSS51, MSTN, MSX2, MTERF2, MTFP1, MTFR1, MTMR6, MTRES1, MUSTN1, MYADM, MYBPC1, MYBPC2, MYBPH, MYDGF, MYEF2, MYF5, MYF6, MYH1, MYH13, MYH2,
MYH3, MYH4, MYH7, MYH8, MYL1, MYL12A, MYL2, MYL3, MYL4, MYL6B, MYLIP, MYLK2, MYO10, MYO18B, MYOD1, MYOG, MYOM1, MYOM2, MYOM3, MYOT, MYOZ2, MYPN, MZF1, NAA15, NABP1,
NAE1, NALCN, NANOS1, NANOS2, NBR1, NCAM1, NCAPD2, NCAPD3, NCAPG, NCAPH, NCKIPSD, NCOA1, NCOA6, NCSTN, NDFIP2, NDUFA2, NDUFA5, NDUFA6, NDUFA9, NDUFAB1, NDUFAF4, NECAB3, NECTIN1, NEDD4, NEK1,
NEO1, NEU3, NEURL2, NFATC3, NFIA, NFU1, NGDN, NHEJ1, NID2, NIFK, NIN, NIPSNAP3A, NIPSNAP3B, NKX1-1, NKX1-2, NLRX1, NMD3, NMI, NNT, NOL6, NOLC1, NOTCH4, NPEPPS, NPIPB3, NPM1,
NR1D1, NR4A1, NR4A3, NRAS, NRCAM, NRP1, NSA2, NSMCE2, NSMCE3, NTHL1, NTRK2, NUDT1, NUDT6, NUP160, NUP188, NUP205, NUP35, NUP62CL, NUP93, NUSAP1, NXT2, OCEL1, OGDH, OGN, OLFM1,
OMD, OPTC, ORAI1, ORM1, ORM2, OSER1, OSTF1, OSTN, P2RX6, P2RY14, PALMD, PALS1, PAMR1, PANK1, PANX1, PAPSS2, PARP11, PARP4, PARP8, PARVB, PATL1, PCBD2, PCGF5, PCLAF, PCMTD1,
PCNA, PCNX4, PCSK1N, PCYOX1, PDCD11, PDE11A, PDE4DIP, PDE5A, PDE7A, PDLIM3, PDLIM4, PDXDC1, PFKFB3, PGA4, PGAP1, PGLYRP1, PGLYRP2, PGM1, PHEX, PHF21A, PHF3, PHF6, PHKG1, PHOSPHO2, PHTF2,
PHYHIP, PICALM, PIEZO1, PIEZO2, PIGR, PIK3R1, PKIA, PLA2G4C, PLAAT1, PLAC8, PLAGL2, PLEKHM2, PLGLB1, PLGLB2, PLPPR2, PLPPR3, PLTP, PLXDC2, PLXNA1, PLXNA2, PLXNA3, PLXNB1, PLXND1, PMM1, PMPCA,
PNPLA8, POC5, POFUT1, POLD3, POLR1H, POLR2C, POLR2J, POLR2L, POLR3GL, POMP, PON1, PON3, POPDC3, POSTN, POU5F1, POU5F2, POU6F1, PPA2, PPARG, PPARGC1A, PPDPFL, PPIE, PPIL4, PPIP5K1, PPM1F,
PPM1G, PPP1CC, PPP1R1C, PPP1R3A, PPP2R3C, PPP2R5C, PPP2R5D, PPWD1, PRADC1, PRDX3, PRDX5, PREPL, PREX2, PRICKLE1, PRIM1, PRKAA2, PRKAG3, PRKCSH, PRKN, PROC, PROS1, PRR13, PRRC1, PSG4, PSG6,
PSMA1, PSMA3, PSMA6, PSMA7, PSMB5, PSMC1, PSMC5, PSMD5, PSMD6, PSME4, PSMG2, PTDSS1, PTGDS, PTGES2, PTN, PTP4A2, PTP4A3, PTPN21, PTPRF, PTPRG, PTPRJ, PTPRM, PTPRS, PTPRU, PTPRZ1,
PUM1, PUM3, PVR, PWP1, PXDN, PYDC1, PZP, QSOX1, QTMAN, R3HDM1, RAB21, RAB34, RAB3GAP1, RAB3IL1, RABEPK, RABGGTB, RABL3, RAD21, RANGRF, RARA, RASIP1, RASSF2, RBBP4, RBBP6, RBM10,
RBM34, RBM8A, RCAN3, RCOR1, RELA, REPS1, REV1, REV3L, REXO2, RFTN1, RGPD1, RGS1, RHAG, RHCE, RHD, RIC1, RIDA, RIMS3, RNASE4, RNF10, RNF13, RNF138, RNF144A, RNF144B, ROBO4,
ROMO1, RORC, RPE, RPL15, RPL34, RPL35A, RPL36AL, RPL4, RPL7, RPP38, RPS13, RPS18, RPS29, RPS5, RPS6KA3, RPUSD3, RRAD, RRAS2, RRM1, RRP1B, RRS1, RSL24D1, RSRC1, RTN4, RUBCN,
RUNX2, RUVBL1, RUVBL2, RYR1, RYR3, S100A8, SAA4, SACK1G, SAFB2, SART3, SCAMP1, SCAP, SCARF1, SCHIP1, SCN1B, SCN4A, SCN7A, SCRIB, SCRN1, SDE2, SDHAF3, SDHC, SDHD, SEC11A, SEC24C,
SEC61A1, SEH1L, SELENOF, SELENOP, SELENOT, SELENOW, SELL, SEMA4B, SEPSECS, SEPTIN2, SEPTIN6, SEPTIN8, SERPINA1, SERPINA10, SERPINA3, SERPINA4, SERPINA5, SERPINA6, SERPINA7, SERPINB10, SERPINB4, SERPINB9, SERPINC1, SERPIND1, SERPINF1,
SERPINF2, SERPING1, SERPINH1, SERTAD2, SETDB1, SEZ6L2, SF1, SF3B3, SFPQ, SGCA, SGCB, SGCD, SGCZ, SGF29, SGPP2, SH3BGRL, SH3GLB1, SH3GLB2, SHBG, SHH, SHISA4, SHMT1, SHOX, SIGLEC12, SIGLEC9,
SIMC1, SINHCAF, SIRPA, SIRPB1, SLC14A1, SLC16A12, SLC19A2, SLC24A3, SLC25A26, SLC25A3, SLC2A1, SLC2A3, SLC2A4RG, SLC2A9, SLC31A1, SLC35D1, SLC36A4, SLC38A1, SLC39A14, SLC3A2, SLC41A1, SLC48A1, SLC4A4, SLC4A7, SLC7A2,
SLC9A7, SLFN11, SLIRP, SLK, SLN, SMAP1, SMC1A, SMG7, SMIM13, SMIM20, SMN1, SMN2, SMPX, SMYD1, SNAP25, SNRPA1, SNRPG, SNTB1, SNX17, SNX19, SOCS3, SOD3, SORBS1, SOSTDC1, SP2,
SP8, SPAM1, SPANXA2, SPARCL1, SPCS2, SPG21, SPIDR, SPNS1, SPRR3, SPTB, SPTBN1, SPTSSA, SRL, SRP9, SRPK3, SRSF2, SSB, SSPN, SSU72, SSX3, STAC3, STARD8, STIL, STK39, STK4,
STOM, STX4, SUB1, SUCLG1, SULT1B1, SUMO2, SUPT6H, SUSD2, SUSD6, SUV39H2, SUZ12, SYNE1, SYNM, SYNPO, SYNPO2, SYPL2, SYT12, SYVN1, TACC1, TACC2, TAF3, TAGLN2, TAL1, TARM1, TAS2R14,
TATDN1, TATDN2, TBC1D22B, TBC1D5, TBCB, TBX1, TCAP, TCF12, TCN1, TDRD9, TEX2, TF, TFPI, TFRC, TGFB1, THBS1, THOC1, THRSP, TIMM10B, TIMM17A, TIMM44, TIMP1, TINAGL1, TLN2, TLR1,
TLX1, TLX2, TM4SF1, TM4SF19, TM9SF3, TM9SF4, TMED10, TMED5, TMEM101, TMEM131, TMEM139, TMEM150A, TMEM187, TMEM230, TMEM242, TMEM41B, TMEM52, TMEM94, TMOD4, TMX3, TNFRSF18, TNFSF11, TNIP1, TNKS2, TNMD,
TNN, TNNC1, TNNC2, TNNI1, TNNI2, TNNI3, TNNT1, TNNT3, TNR, TNXB, TOMM20, TOMM6, TOPBP1, TP53BP1, TP63, TPD52L1, TPI1, TPM3, TPMT, TRAM2, TRAPPC3, TRDN, TRIB2, TRIM14, TRIM55,
TRIM63, TRIM7, TRIP12, TRMT5, TRNT1, TRPM2, TSC1, TSFM, TSPAN32, TSPAN33, TSR3, TTC19, TTC9, TTF2, TTLL12, TTLL4, TTR, TUBA1C, TUBA8, TUT4, TUT7, TVP23B, TXLNA, TXLNB, TXNDC9,
TYMS, UBA6, UBAP2L, UBE2B, UBE2D1, UBE2D3, UBE2V2, UBE2Z, UBE3C, UBE3D, UBE4A, UBE4B, UBFD1, UBXN4, UCP2, UCP3, UFM1, UGP2, UGT2B10, UNC13D, UPF1, UQCR10, UQCRC1, URB2, UROD,
USO1, USP32, USP38, USP45, USP6NL, USP8, UTP11, UTP14C, VAMP1, VAMP4, VASN, VCAM1, VDAC1, VENTX, VGLL2, VGLL4, VIT, VLDLR, VNN1, VNN2, VSTM1, VTN, VWF, WAPL, WASF1,
WASHC5, WDR43, WTAP, WWP1, WWP2, WWTR1, XG, XIRP1, XIRP2, XPO4, XRCC4, XRCC5, XRCC6, YAF2, YARS1, YBX1, YIPF7, YTHDF3, YWHAZ, ZC3H3, ZC3H7A, ZCCHC2, ZDHHC17, ZFP37, ZFR,
ZFYVE21, ZNF106, ZNF114, ZNF142, ZNF16, ZNF160, ZNF189, ZNF224, ZNF24, ZNF253, ZNF256, ZNF257, ZNF326, ZNF33A, ZNF471, ZNF511, ZNF516, ZNF581, ZNF592, ZNF883, ZNG1A, ZSCAN30, ZSCAN9

Set: SKELETAL SYSTEM
